microRNA set: response to glucagon (GO:0033762)
Species: Homo sapiens
Database: miEAA, GO Annotations indirect mature

microRNAs (106):
- hsa-let-7a-3p
- hsa-let-7b-3p
- hsa-let-7f-1-3p
- hsa-let-7f-2-3p
- hsa-miR-103a-3p
- hsa-miR-106a-5p
- hsa-miR-106b-5p
- hsa-miR-10b-5p
- hsa-miR-1183
- hsa-miR-1185-1-3p
- hsa-miR-1185-2-3p
- hsa-miR-122-5p
- hsa-miR-1224-3p
- hsa-miR-1224-5p
- hsa-miR-1226-5p
- hsa-miR-1277-5p
- hsa-miR-150-5p
- hsa-miR-17-5p
- hsa-miR-181b-5p
- hsa-miR-182-5p
- hsa-miR-190a-3p
- hsa-miR-1914-3p
- hsa-miR-19b-3p
- hsa-miR-200b-3p
- hsa-miR-203a-3p
- hsa-miR-204-5p
- hsa-miR-205-5p
- hsa-miR-20a-5p
- hsa-miR-20b-5p
- hsa-miR-27b-3p
- hsa-miR-297
- hsa-miR-300
- hsa-miR-302a-3p
- hsa-miR-302b-3p
- hsa-miR-302c-3p
- hsa-miR-302d-3p
- hsa-miR-302e
- hsa-miR-3145-5p
- hsa-miR-3184-5p
- hsa-miR-324-5p
- hsa-miR-33b-5p
- hsa-miR-34b-3p
- hsa-miR-34b-5p
- hsa-miR-3606-3p
- hsa-miR-363-3p
- hsa-miR-372-3p
- hsa-miR-373-3p
- hsa-miR-376a-5p
- hsa-miR-381-3p
- hsa-miR-3924
- hsa-miR-423-5p
- hsa-miR-4252
- hsa-miR-4263
- hsa-miR-433-3p
- hsa-miR-4438
- hsa-miR-4643
- hsa-miR-466
- hsa-miR-4666a-3p
- hsa-miR-4731-5p
- hsa-miR-4735-5p
- hsa-miR-4760-3p
- hsa-miR-4760-5p
- hsa-miR-4789-3p
- hsa-miR-4789-5p
- hsa-miR-5011-5p
- hsa-miR-5089-5p
- hsa-miR-512-3p
- hsa-miR-513a-3p
- hsa-miR-513c-3p
- hsa-miR-5194
- hsa-miR-519d-3p
- hsa-miR-519d-5p
- hsa-miR-520a-3p
- hsa-miR-520b-3p
- hsa-miR-520c-3p
- hsa-miR-520d-3p
- hsa-miR-520e-3p
- hsa-miR-520g-3p
- hsa-miR-520h
- hsa-miR-526b-3p
- hsa-miR-526b-5p
- hsa-miR-548e-5p
- hsa-miR-5589-5p
- hsa-miR-567
- hsa-miR-5696
- hsa-miR-576-5p
- hsa-miR-578
- hsa-miR-579-3p
- hsa-miR-582-5p
- hsa-miR-619-5p
- hsa-miR-6504-3p
- hsa-miR-6506-5p
- hsa-miR-656-3p
- hsa-miR-664a-3p
- hsa-miR-664b-3p
- hsa-miR-6734-5p
- hsa-miR-6738-5p
- hsa-miR-6807-5p
- hsa-miR-6834-5p
- hsa-miR-6835-3p
- hsa-miR-6868-3p
- hsa-miR-7151-3p
- hsa-miR-8061
- hsa-miR-9-5p
- hsa-miR-93-5p
- hsa-miR-98-3p
